Disease: leucine-sensitive hypoglycemia of infancy
Species: Rattus norvegicus
Database: Rat Genome Database disease ontology annotations
Description: An amino acid metabolic disorder characterized by development of hypoglycemia after high-protein feedings or leucine infusion that has material basis in heterozygous mutation in the SUR1 gene on chromosome 11p15.1.
Identifier: DOID:0112262
Synonyms: leucine-induced hypoglycemia; LIH
Parent terms: is a autosomal dominant disease; is a amino acid metabolic disorder; is a hypoglycemia
Evidence codes: ISO sequence orthology

Genes annotated directly (1):
- Abcc8 (ATP binding cassette subfamily C member 8): ISO from CTD; ISO from OMIM; ISO from ClinVar PMID:10204114
